# wapl (wings apart-like)

Organism: Drosophila melanogaster
Source: TFLink, small- and large-scale evidence

Targets (785):
18w, 18w-RA, AANATL7, Aatf, Abd-B, Abl, Acsl, Acsl-RA, Acsx1R, Acsx2, ACXD, Acyp, Adar, Adf1, Afti, Agps, aKap4, AkhR, Aldh, Aldh-RA, Alg3, Alp12, Alp6, alpha-Man-IIb, alpha-Spec,
alphaKap4, Anp, AP-2alpha, Appl, Aps, ArgRS-m, Arms, Art8, Asator, asl, ASPP, AstC, Atpalpha, ATPsynC, Axn, B4, bab2, ball, bark, bbg, bbg-RC, bcd, BcDNA.GH02439, BcDNA.GH03108, beat-IIIc,
bero, Best2, bib, blot, blot-RB, blot-RC, blw, BORCS6, Bub1, BuGZ, Bx, CadN, CAHbeta, Cap-G, caps, capu, CCHa2, Cda5, Cdc37, CG10011, CG10126, CG10177, CG10232, CG10283, CG10283-RB,
CG10332, CG10433, CG10581, CG10600, CG10602, CG10731, CG10731-RA, CG10947, CG11034, CG11044, CG11099, CG11138-RC, CG11333, CG11362, CG11444, CG11456, CG11523, CG11608, CG11608-RA, CG11714, CG11815, CG11828, CG11854, CG11854-RA, CG11885,
CG11961, CG12054, CG12075, CG12236, CG12520, CG12617, CG12617-RA, CG12772-RA, CG12851, CG12974, CG12986, CG13045, CG13077, CG13085, CG13086, CG13087-RA, CG13192, CG13216, CG13248, CG13326, CG13445, CG13445-RA, CG13501, CG13575, CG13575-RA,
CG13689, CG13692, CG13698, CG13707, CG13800-RA, CG13810, CG13810-RA, CG13896, CG13897-RA, CG13912, CG13917, CG13937, CG13949, CG13996, CG14321, CG14321-RA, CG14355, CG14359-RA, CG14400, CG14401, CG14545, CG14662, CG1468, CG14743, CG14743-RA,
CG14762, CG14762-RA, CG14810, CG14893, CG14903, CG14929-RA, CG15024, CG15025, CG15086, CG15246, CG15517, CG15536, CG15629, CG15754, CG15754-RA, CG1607, CG1648, CG16849-RA, CG17090-RA, CG17145, CG17544, CG17681, CG17681-RA, CG17734, CG17734-RB,
CG17834, CG17855, CG18418, CG18418-RA, CG1943, CG2082, CG2246, CG2790, CG2924, CG2993, CG30076, CG30120, CG30377, CG30377-RA, CG30380, CG30387-RG, CG3104, CG31076, CG31141, CG31279, CG31279-RB, CG31619-RB, CG31928, CG32071, CG32158-RE,
CG32194, CG32301, CG32301-RC, CG32306-RD, CG32700, CG32782-RC, CG33047, CG33080, CG33093, CG33170, CG33170-RA, CG33171-RE, CG33177, CG33232-RA, CG33453, CG33465, CG33465-RB, CG33515-RA, CG3358, CG33626, CG33632, CG33635, CG33635-RA, CG34005, CG34005-RA,
CG34005-RB, CG34033, CG34033-RA, CG34054, CG34054-RA, CG34210, CG34244, CG34299, CG34339-RB, CG34352-RA, CG34457, CG3603, CG3626, CG3698, CG3748, CG3919, CG42238, CG42238-RA, CG42260, CG42260-RA, CG42268, CG42313-RA, CG42353, CG42354, CG42389-RG,
CG42495, CG42500, CG42514, CG42663, CG42663-RB, CG42680, CG42711, CG42788, CG42810, CG42833, CG42833-RA, CG4293, CG43066, CG43072-RA, CG43246, CG43316, CG43348, CG43658, CG43844, CG43954, CG44245, CG4459, CG4476, CG45086, CG46311,
CG4822, CG4860, CG4949, CG4970, CG5151, CG5214, CG5340, CG5388, CG5674, CG5767, CG5828, CG5886, CG5953, CG6040, CG6195, CG6271, CG6293, CG6329, CG6421, CG6429, CG6465, CG6602, CG6878, CG6928, CG6933,
CG7049, CG7120, CG7408, CG7460, CG7509, CG7582, CG7656, CG7785, CG7906, CG8249, CG8490, CG8613, CG8661, CG8838, CG8861, CG9018, CG9030, CG9044, CG9216, CG9331, CG9344, CG9380, CG9399, CG9480, CG9485,
CG9737, CG9920, CG9932, CG9988, CheB93b, CheB93b-RA, chif, chn, chrb, cib, cic, cindr, Cip4, Cip4-RB, CkIIalpha-i3, CLIP-190, Cln7, COX5B, cpa, cpo, Cpr, Cpr47Ee, Cpr49Ab, Cpr49Ab-RA, Cpr62Ba,
Cpr62Ba-RB, CrebB, crol, crp, CSN3, Csp, CycB, Cyp6a22, Cypl, Dab, Dad, dally, dbr, dco, Diap1, Dlg5, Dlic, dlp, dlt, Dmtn, Dna2, dnd, dnt, Dpit47, dpr2,
drl, dro4-RA, drongo, drongo-RC, drongo-RE, Drp1, Drsl4, Drsl5, Dscam1, Dup99B, Dyrk2, E(bx), E2f1, Eaf6, eag, ebi, Edg84A, edl, Egfrap, Eglp1, Eglp4, Eh, eIF2beta, eIF3d1, Eip63E,
Eip74EF, Eip75B, Eip78C, emc, en, esn, Exn, fal, Fam92, Fancm, Fas2, Fatp3, fax, FeCH, FER, fest, Fili, Fili-RC, Fkbp59, for, frj, fs(1)M3, ftz-f1, Fuca, Fur1,
fusl, fz, Gale, galectin, galectin-RA, Galphai, Galphaq, Gdap2, Gef26-RC, GEFmeso, Girdin, glec, Glycogenin-RB, Glyp, Gnf1, Got2, Got2-RA, Gp150, Gp150-RC, gpp, GstD11, GstE10, GstE2, GstZ1, GXIVsPLA2,
Gyc76C, Gycalpha99B, Gycbeta100B, Gyg, H2.0, HDAC1, heca, hid, Hipk, His2Av, HisT, HmgD, Hml, Hn, Hnf4, hng3, hppy, hth, htk, IFT52, Ih, Ih-RF, Ih-RH, IM18, InR,
inv, Inx5, IRSp53, jdp, jing, jp, kek1, kek1-RA, kek4, kek5, kibra, klar, kmr, kug, kuz, l(2)not2, l(3)82Fd-RB, l(3)82Fd-RG, l(3)82Fd-RJ, l(3)82Fd-RM, l(3)82Fd-RN, l(3)82Fd-RQ, l(3)mbn, lace, LanB2,
Lap1, Lasp, lbk, lbk-RA, lbm, Lcp2, Lcp3, lectin-28C, Lectin-galC1, lincRNA.331, Lk6, lmgA, lmgB, lobo, Lrch, LSm7, luna, LysB, LysS, mam, Mbs, Mbs-RA, Mctp, mdy, Men-b,
MESR3, mfr, Mgat2, mgl, mIF2, MnM, Mnt, Mob2, modSP, Mp, Mpcp2, mRpL13, mRpS26, mRpS6, msi, msi-RB, msn, mtd, mtgo, mthl10, mthl14, Mtp, Mtpalpha, mtSSB, mub,
Mur11Da, Myc, Myd88, N, Naa20B, NaPi-III, Naxe, nej, Nelf-A, nemy, Nepl16, Nepl8, Nhe3, NijB, Nin, nkd, NLaz, Nnf1b, noc, nolo, Np, Npc2b, nrv2, Nup98-96, nwk,
nwk-RA, nxf4, Oat, Oatp30B, Oatp30B-RC, Oatp74D, Obp56b, Obp99b, Ogdh, olf413, Oli, osp, otk, OXA1L, pan, Panx, path, Pax, Pax-RF, Pcf11, Pcf11-RA, Pde8, pdgy, Pdi, PDZ-GEF,
Pez, Pez-RA, Pgant4, PGRP-LA, PGRP-SC1a, PGRP-SC1b, phyl, pigs, Pits, pk, Pka-C3, pkaap, Plp, plum, Pms2, Poc1, Polr1D, Polr2I, Pop2, Pop4, Ppox, prage, PRAS40, Prx2, ptc,
puc, px, px-RC, pxb, pyd, pyd-RJ, pzg, RabGGTa, Raf, Rala, RapGAP1, raw, Rbfox1, Rca1, RecQ5, RecQ5-RB, Reg-2, retm, Rgk1, rho, rho-6, rho-6-RB, RhoGAP100F, RhoGEF3, RhoU,
Rlip, RN-tre, ro, robo2, rols, RPA2, RpS10a, RpS11, RpS21, RpS28a, RpS7, Rsbp15, rtv, Rubicon, sals, Samuel, Sap-r, Sar1, sba, Sbds, scramb1, scyl, Sdc, sea, Septin1,
Serinc, Sfxn2, sgg, sgll, shg, shn, shn-RC, shot, shps, sick, side-II, Sik3, siz, SKIP, sky, slo, SLO2, Smr, SmydA-8, SNF4Agamma, Snoo, Snoo-RD, Snp, Socs36E, solo,
sowah, sp3, spin, spir, Spn, spn-B, Spn-RA, Spn28Db, Spn77Bb, spz6, Sqor, sr, SREBP, srp, st, stc, stl, stwl, Sur-8, sut3, Svil, Syn2, Syn2-RE, T48, tai,
tai-RA, Tak1, tara, Tb, Tctp, Ten-a, TER94, Tet, TfIIA-S, TfIIS, Tim17b1, Tlk, tlk-RC, Tm1, TMS1-RA, tna, tna-RB, toc, toc-RF, Toll-7, tow, Tpi, Tpst, Trim9, Trpm,
Trx2, tsh, Tsp66E, tun, tw, tzn, Uba1, Ubc6, Ufd1, Ufl1, Ugt316A1, Ugt36A1, Ugt36F1, unc-119, unc-5, UQCR-Q, Use1, ush, uzip, vas, velo, vers, VhaAC39-2, Vm32E, Vmat,
Vps33B, wcy, Wdr62, wgn, wrapper, Xport-A, Xport-B, zip, Zip71B, Zw
